Set: apical protein localization
Species: Homo sapiens
Database: Harmonizome dataset GO Biological Process Annotations
Description: Any process in which a protein is transported to, or maintained in, apical regions of the cell. (Gene Ontology, GO_0045176)
Link: http://amigo.geneontology.org/amigo/term/GO:0045176
Set type: biological process
Association: gene-biological process associations from curated gene annotations
Measurement: association by literature curation

Genes (11):
- CELSR1 (cadherin EGF LAG seven-pass G-type receptor 1)
- DLG5 (discs large MAGUK scaffold protein 5)
- GOPC (golgi associated PDZ and coiled-coil motif containing)
- HCN1 (hyperpolarization activated cyclic nucleotide gated potassium channel 1)
- MAL (mal, T cell differentiation protein (MAL blood group))
- NAPA (NSF attachment protein alpha)
- NCKAP1 (NCK associated protein 1)
- RDX (radixin)
- SHROOM2 (shroom family member 2)
- SHROOM3 (shroom family member 3)
- VANGL2 (VANGL planar cell polarity protein 2)
